Abnormal Brain Fdg Positron Emission Tomography
Homo sapiens, Harmonizome dataset DisGeNET Gene-Disease Associations

Link: https://www.disgenet.org/browser/0/1/0/C4022798
Set type: disease
Association: gene-disease associations curated from genetic association studies
Measurement: genetic association by data aggregation from genome-wide association and other genetic association studies

Genes (18):
ABCC8, C9orf72, CHD2, CHMP2B, COQ2, GRN, KCNJ11, MAPT, NF2, PDGFB, PSEN1, SLC6A1, SMARCB1, SQSTM1, SUFU, TMEM106B, TREM2, VCP
